negative regulation of vascular endothelial growth factor production
Mus musculus, Gene Ontology annotations

Any process that stops, prevents or reduces the frequency, rate or extent of vascular endothelial growth factor production.

Identifier: GO:1904046
Synonyms: down regulation of vascular endothelial growth factor production; down regulation of VEGF production; down-regulation of vascular endothelial growth factor production; down-regulation of VEGF production; downregulation of vascular endothelial growth factor production; downregulation of VEGF production
Parent terms: is a negative regulation of cytokine production; is a regulation of vascular endothelial growth factor production
Regulates: negatively regulates vascular endothelial growth factor production
Aspect: biological process
Evidence codes: IEA electronic annotation; ISO sequence orthology; ISS sequence or structural similarity

Genes annotated directly (3):
- Flt1 (FMS-like tyrosine kinase 1): involved in, ISO
- Nutf2 (nuclear transport factor 2): involved in, ISO
- Sars1 (seryl-tRNA synthetase 1): involved in, ISS; IEA; ISO
